Organism: Homo sapiens
Source: miEAA, miRWalk Organs mature

microRNAs (2):
- hsa-let-7a-5p
- hsa-miR-9-5p

microRNA set: Reed-Sternberg Cells
